hyperkalemia
Homo sapiens, Harmonizome dataset HPO Gene-Disease Associations

An abnormally increased potassium concentration in the blood. (Human Phenotype Ontology, HP_0002153)

Link: http://compbio.charite.de/hpoweb/showterm?id=HP:0002153
Set type: phenotype
Association: gene-phenotype associations by mapping disease genes to disease phenotypes
Measurement: association by data aggregation

Genes (14):
CA12, CUL3, CYP11B2, INVS, KLHL3, LPIN1, NR3C2, RYR1, SCN4A, SCNN1A, SCNN1B, SCNN1G, WNK1, WNK4
